# A-427

Organism: Homo sapiens
Source: Harmonizome dataset Klijn et al., Nat. Biotechnol., 2015 Cell Line Gene Expression Profiles
Set type: cell line
Association: gene-cell line associations by differential expression of gene across cell lines
Measurement: gene expression by RNA-seq

High expression (1118):
TRAPPC6B DLGAP1-AS2 STARD4 NDUFV2 ZDHHC2 CISD1 SPAG16 TMEM41B CLDND1 GASK1B DSTNP2 TMEM50B C1QL4 TIPARP GABARAPL1 DLGAP1-AS1 NIT2 TMEM107 FBXO11 USP53 HEXIM2 COP1 CXADR SENP7 MID1
ANXA1 BIRC3 IPO7 LRRC23 PAX6 ERO1B SANBR LOC728975 ZNF519 MYL12B SPAST APEH STYK1 CPOX LOC100129550 FXR1 EDARADD MEIOC ATP6V1E2 NEMP1 CCN2 SEMA4F MICB KRR1 SPATS2
FOXJ2 SPSB2 C1RL IFIH1 XPO1 CAPS2 RALBP1 FAM199X MAP3K12 SBNO1 DHX36 EMG1 IPMK FBXO27 TMEM106B MYOM1 SLC49A4 WDR54 STARD4-AS1 PDE4D USP34 PDE4B SLC4A9 R3HDM2 FAM169A
BRWD3 IMMT TMEM144 HIVEP2 ADIPOR2 HLTF EGLN1 B4GALT6 FLJ41757 ADAP2 ANKRD12 RPL13P5 GMPS MLF1 ADGRG6 NDRG3 TLE6 USF3 NUDCD2 SLC2A3 CLDN1 FBXO33 RYK MYH15 GNAL
KDM5A PJA2 ZSWIM6 CCNT1 BBS10 KIAA1191 VTA1 CERS5 LRRC37A6P YAP1 BTG3 TFPI SNAPC2 SP1 NDUFAF7 SIRT1 NECTIN3 MPPE1 MFN1 KATNA1 ARL4A ZBTB11 RMP64 PREPL PDGFC
TBC1D32 KCMF1 KLF11 PCNP TULP3 VMP1 SLC17A5 CETN3 MRPL19 MERTK TWSG1 NTAN1 NFAT5 ICAM1 STRN TSNAX SLC38A2 MTRF1L ERRFI1 NECAP1 ASXL2 SGK3 DCUN1D1 PTGES3 CRLF3
USO1 SLC25A43 GCA BIRC2 PIGV C8orf44-SGK3 GRIN3B F8 ZFP64 GLIPR1L1 ATP9A PRDX5 BIRC6 PIP4K2C NAB2 FOXN2 ADAM17 TMEM123 SIRT3 CSNK1G3 EHBP1 ZNF143 ATP11B ACP7 RRAS
SLC26A4 B4GALNT1 UBE2B MLF2 C10orf88 LAMP3 ODAD1 PHB2 FEZ2 IFT80 SLC35D4 EPOR RNASEH1-DT ZNF354A TGIF1 PGGHG ZNF25 ZNF271P RFK LHX4 PIK3R4 MYL12A ZNF236 USP14 AFF4
PPP3R1 TRPT1 C3orf18 ACOT9 SEMA3C SPIRE1 TLE2 LOC100507033 ARB2A CEP70 ELP4 JPH3 TMEM17 CDK7 DLG4 TNNT1 SACS CEP112 CREM ATG10 C12orf57 ZDHHC23 TBK1 TTC7B CSPG5
RHOT1 RAB6B PRKCI CRIPT KLF6 WDR55 LOC100288798 YES1 SLC66A3 MED14 ATG12 YBX2 TEAD4 PIK3CA MT-ND6 HSD17B14 PRX PHYH MTAP HEATR5B PRRT1 PRPF40B CHRM4 ZNF880 ZNF217
HSPA4 RAB12 TTC27 TMEM167A OPRL1 TRDMT1 MTMR12 CAMK2N2 SOCS7 GK5 DCAF6 ITGB1BP1 SLC26A10P LOC100132215 HOMER1 NIPA1 HACE1 RMC1 USP32 MTX3 HELB CA11 KREMEN2 RAB5B MSH2
MAP4K2 PLD2 ARHGAP12 KDM3A SUOX RTN2 KPNA4 MSH6 ETAA1 PDCD10 KIF5B RTL8A VRK2 CCDC24 GPBP1 NR2F1 FCHO2 PHC1 ATXN2 ROCK1 MANEA KCNH3 LETMD1 BLOC1S1 ALMS1
TFG ARRDC3 GNAI1 EID3 TASOR MTA3 IKZF2 SGTB SNORD118 RPRD1A AGBL5 LMO7 YBX3 CCT4 CNKSR1 GFM2 LOC100129361 ACOT1 NICN1 OCEL1 AP3S1 GAREM2 SEMA3A MIF4GD SLC16A13
GCFC2 PCBP2 SEC24B NPHP3 NFU1 FBXW11 HSBP1L1 C5orf24 PPP2CB RHNO1 BLOC1S1-RDH5 FAM177A1 PPM1J IL17RD ERC1 NBR1 TRPC1 NAPG ACTR2 HEXIM1 WDR35 ZNF639 IFNGR2 TNNC1 TIPE1
CRIP1 NEK7 STMP1 RSPH9 NATD1 KLHL24 SLC2A4 AMDHD1 RAP1GDS1 TRIM37 SOS1 SLC38A9 KANK3 SNX14 SLC29A2 PUM2 YBEY SPOPL NR4A2 ABI2 XPR1 MOB1B KCNN1 UHMK1 ZNF699
WDSUB1 LOC100653137 SBF2 TMEM151A CCDC90B HSPA1L TRNAU1AP FAM161A RNF181 PRMT9 XPOT LANCL1 CEP76 PHC3 RAPGEF6 ICAM5 NFKB2 SEPTIN10 DIMT1 ZNF558 BAZ2A TTC33 WDCP ATF7 SLC17A7
HERC4 CDH23 FIG4 PPP4R1 AFG3L2 SMCHD1 RAB1A DGUOK KIF17 CFAP263 OLFM2 DHX57 HDAC9 FBXL20 ZNF384 LOH12CR2 MCF2L2 ABTB1 NFATC2IP ZNF487 MIR616 SEC22C SAT1 NBAS FBXO16
SBF2-AS1 RGS5 PEX5 MC1R CACNB3 ZNF600 EIF2A SPTSSA OSBPL8 NPHP3-ACAD11 MUM1 FANCL TAS2R19 CDIPTOSP ATG13 VPS54 CHST7 RFC4 GIT1 HMOX1 PFN2 TXNRD3 TAOK1 NACA AMN1
MT-TE UAP1 PIK3CB GGH KDM1B SLC30A3 MT-ND5 BAIAP3 KIF3A ICMT-DT MRPL51 MED12L STEAP2 PPID PINK1 ACBD4 MT-TR CEP126 POLR2H SLC8A2 ANKRD24 CITED2 STX10 TRIM5 SLC36A4
COPS7A TBC1D8B DZIP3 NAP1L1 NUDT7 RHEBL1 CFAP36 TDRKH RAD17 CELF5 DNAJC14 ATP6V1C2 ASMTL OPLAH RBFOX3 KGD4 DYNC2LI1 NCAPD2 ATP2C1 SSPOP LRRC58 MAGEF1 ISYNA1 SLC3A1 DDIT3
ANKRD28 MOB1A ARL5B PFDN5 DSE USP11 PRKAG1 DMXL1 AGO4 C2orf68 LONRF1 SEPTIN4 ADCY3 PAPOLG SETX USP46 BICDL1 VPS37A POMGNT2 ARHGEF25 ALAS1 KIAA0319 CCDC77 DHX40 CNOT8
CACNA2D2 MIA2 RAD52 TOPBP1 ZDBF2 ARHGEF10 TMEM59L LOC100505942 CTDSP2 NF1 DNASE1L1 ABRAXAS1 SENP1 RND2 CFAP206 APPL1 SLC50A1 MCUB ESYT1 LOC100652999 SCAMP1 DCTN2 YPEL5 SMG1 SLC23A2
ADAMTSL5 NDUFB5 LRP6 CACUL1 SF3B6 ZFP90 BTNL9 LGALSL PSME4 EZH1 LEKR1 ETNK1 FBXO15 TUBB4A PLK2 CATIP CBLN3 CASP9 C1QTNF12 KNDC1 CUL2 STIP1 ROCK1P1 EIF1B MTMR4
KLHL15 LOC100335030 PLEKHB1 SAT2 PALM SMARCA1 SOCS5 ELOVL7 RALGAPB ATP5F1B FBXO44 NLN GRAMD1C SEC22A TOM1L1 PLEKHA1 DENND6A EIF2AK1 GID4 PTRH2 YTHDC2 DTNB PPP6R3 TRAPPC8 ODC1
CHD5 ZNF638 ELK1 NFATC1 AXIN2 SPAG4 AKT3 MT-TP IQCB1 SERTAD2 TIGAR OXR1 CNBD2 ATP11A TSNAX-DISC1 SPATA2L BBS2 RNF2 CCDC175 EGR1 SMARCAL1 S1PR5 CDK17 GTF2E2 RIMKLB
TEAD1 HCFC1R1 TIPARP-AS1 EIF4B PRCP RSPO1 SUZ12 GLT8D1 ENO3 USP9X KIF2A ARL2-SNX15 NAXE LOC100287808 TAS2R14 LRPPRC WNK1 CMTR2 CLUL1 PER1 TAF1B RHOQ CRIPAK GLI1 RAB2B
KIRREL2 ANG DDB2 PAQR4 PDZD4 VWA5B2 YEATS2 DENND5B RBM27 XRN1 M6PR RAB3IP ZNF83 PRSS54 RNF130 METAP1 HMCES SLC33A1 SCYL2 PHLDA1 MED13 NODAL EIF4A2 ARL2 EXTL2
FPGT RNMT HABP4 FKBP1B GNB4 MAP3K4 CLCN3 PHF7 NFS1 HS1BP3 METTL15 SPAG9 CLNS1A POLG2 NABP2 DDHD2 HCN2 ZNF341 ARL15 LRRC37BP1 LOC100506476 TMED7 DALRD3 IMPACT DBP
FBXO2 SNX24 JADE3 APLP1 SERINC1 DPYD CD164 ZNF624 BTF3 FUT2BP B3GNT2 RAB6A GNPDA2 CTC1 MIGA1 RRM2 ZFYVE16 NR4A1 COQ8B REL NCOA1 WTIP FLJ22184 STAT2 TMEM131
PARD6B CHRD VAT1 BMPR1A AMZ2P1 PTPRH TTC3P1 GABARAPL2 EML2-AS1 FHIP1B MDH1 CMIP CRELD1 ETV4 NLGN2 ARLN TADA3 GAS5-AS1 CEP95 C2orf81 SPAG17 NT5C1B-RDH14 PCYOX1 USP25 AKIRIN1
RUFY2 PIGF SMC6 LDHB CPT1A KRABD2 ZMYM4 QPCTL PLPPR3 RECQL TRAPPC1 CREBL2 REEP1 ZNF281 PHKA2 PEX13 CAMLG SNRNP27 ZDHHC4 EIF5A2 CELA2B CCDC125 JKAMP COX7A2L RAD50
EHBP1L1 NIT1 DIP2B TAF7 TLL2 LINC01816 DLX4 MATK PIKFYVE EML6 MYADM VWA7 ITSN2 POTEF ID2-AS1 FOXH1 SLC39A6 LARP4 INSR PAK1 SLC25A20 RETREG3 CSRNP2 KLHDC2 VASH1
ANKS1B PTP4A2 RNFT1 RTTN ENTREP3 ZNF791 ROCK2 PUS10 MEAF6 CYP2R1 SCD RNU7-1 NPEPPS METTL21A DDHD1 ARL6 DNAJC21 GSK3B WNT3 DIRAS1 CMBL TMEM256 ESPL1 KDM3B ZNF565
OCRL MARCHF2 SCN8A CSNK2A2 LOC143188 C1GALT1C1 PRPSAP1 LPCAT3 LINC01278 ING4 ATP23 KLHL27 LRRC8B HACL1 TNFRSF19 TSPAN5 RAB23 NYAP1 LOC283335 NPC1 ZBTB41 ZNF467 SHTN1 RMND5B SLC39A10
RADX PSMD2 ARL3 PARD6G FAM222B DHX29 NEBL LGALS8 CEBPZOS HMGCR FAM89B GTF3C2 MED13L CHRNB1 LINC00910 STON1 TMEM74B ABHD14B MAPK9 TNFRSF10A COMMD2 ZNF845 DST PCBP4 CALCOCO2
RP9P PDS5A ACAD11 MAPK11 LIN7B AGBL2 APBB1 MAP1LC3B HEXB OTX1 ZNF385C KBTBD2 UNC13A AGGF1 LRFN3 KIF1B ORC4 ACP1 GLIPR1 SEC62 FRYL SIMC1 RPL41 CPLANE1 LEMD3
TTLL3 PDIA6 PLPP1 PPM1N SNTA1 PRELID3A ZNF567 MTMR7 SLF1 PPP1R21 RB1CC1 OTULINL FKBP4 SLC4A5 PEDS1 ZNF396 SUSD2 RNASE4 OSBPL1A WDR47 POLI NTN1 REPS2 PCMTD2 C17orf75
ZNF559 CAND1 USP45 HEATR6 TTC21A TMSB10 HERC5 MRPL45 FBXO6 USP4 AAMDC PDCD6 ADAM11 FAM114A2 EFCAB13 ZNF148 SSR3 BCAS4 TMEM106C ETV5 MORN3 RABGGTB DDX3X PRKAA1 KICS2
SGPL1 ATF1 SAMD8 CCDC191 TMCC1 ST20 CEP192 TXNL1 ABHD10 HMGA1P8 UBXN2A EIF1 PHF10 THADA FUNDC1 PPM1G UBE2W AIP RDH14 SUMO1 USP27X-DT DLGAP3 GINM1 ZCRB1 WDR44
NHSL1-AS1 ARHGAP44 HBP1 RASA2 PTPN6 DENND1B SLC35A5 IFT140 SMYD5 YBX3P1 TIMMDC1 LOC100507291 SLC30A5 LMBR1 DNM1L RNF11 RAD51AP1 GTF3C3 DNAJC18 IGF2BP3 FTX CNOT7 FGD5-AS1 THBS3 CENPH
TRMT112 NCOA6 TFCP2 AIG1 CARMIL3 PAQR7 IPO11 ACACB SNX13 SELENOI FAM184A BTBD8 MTMR11 PIP4K2B AGAP2-AS1 MIB1 RUBCN DHDH CRLF1 THOC1 RNF135 MANF ECT2 N4BP3 ZNF160
RNF13 GYG1 MBOAT2 SLC9A6 CABYR OSGIN2 HSPBAP1 ZBTB14 MAT2B GPR137B TXNL4A FKBP2 ITGA2B ASIC1 KAZALD1 ARRB2 PYROXD1 LOC100630918 APC2 GTF3C2-AS1 USP13 RTKN SNX17 CDC14B CCDC88A
TMEM63B MYG1 SYP FCHO1 BNIP3L PIGP SERTAD3 CACNB1 FAM131A DOCK1 PBX2 TEP1 MTIF2 IRF3 ZNF318 MTHFR BMP8A STON1-GTF2A1L SYTL3 CAMKK2 AHR SETD9 GDF9 MARCHF9 IPO5P1
CPSF3 PLCB3 MYO1H MVB12A SDAD1 LPIN2 REST GPR160 MAPT UBE3B RHBDL3 ZBTB42 LOC113230 GPR161 DNAJC19 MAP3K14 HSPA9 PIP5K1A KCNMB4 INTS10 FAM162A TPPP FGFR1 NMD3 CCDC121
TCP1 TRMT1L ANKRD26 KANSL2 GPBP1L1 CALCOCO1 ANKIB1 MTREX ZFP69 SCARNA10 CYBRD1 LGALS8-AS1 MAP3K7 SLC61A1 UEVLD RIPOR3 SLC25A23 NKD1

Low expression (482):
PRKCSH, MAN2B1, TRMT10B, ZNF182, L3MBTL2, RMDN3, DMAP1, TOM1, CHADL, LOC100506544, MIGA2, AP1B1, SPOUT1, PCSK7, WDR73, AUH, PER2, LOC100506321, VPS18, NOC4L, KTI12, LOC440600, ERCC6L2-AS1, TRMO, COQ4,
NDUFAF6, NME3, POLDIP3, ZSCAN25, AP5S1, FLJ21408, POLE3, ALG14, VPS53, LDHAL6A, ARHGEF1, CYB561D1, YWHAH-AS1, ZBTB45, MRPS2, MUL1, ENDOG, UTP23, TP53I13, IFT46, PKNOX1, UNC79, TTLL11, MYLK4, BAG1,
PPP1R10, ZNF787, WDR24, ZNF212, RBM26-AS1, LOC100129148, PABIR1, TRMU, SUMO3, ZNF777, MESD, SCAND2P, ZAN, UBAP1L, ZNF710, ANAPC7, PROX2, MED22, CDC25B, MIR4691, PMF1-BGLAP, MYD88, DNLZ, SLC15A4, SLC9A8,
DDX49, DOLPP1, FNTB, REXO4, CENPP, P2RY11, ZNF785, SEC14L1P1, ALX3, TRMT2A, GTF3C5, GLT8D2, PMF1, DPH7, SDCBP2, POLR3B, SLC30A1, ZNF408, INTS7, YARS1, TSTD2, NCOA5, TMEM42, ARL6IP5, IGFLR1,
PIN4P1, UQCC3, ESS2, ASB6, TAF2, AKAP8, ADPGK-AS1, S100A13, ZC3H7B, LRRC8D, TXNRD2, SCAMP2, EDC3, AVEN, NUBP1, ALG2, RHBDD3, OVCA2, URM1, MRPL46, TMEM222, NOL12, FBXW9, SURF6, ANAPC2,
MED15, MRTFA, MPC1, ZNF576, MTBP, RCBTB2, CPSF4, CSF1, DDX31, THAP7, SMARCA4, ASCC2, SNHG7, PPIF, TOR2A, PPP1R36, PYROXD2, SLC31A1, TSPAN31, TRAIP, MYLK3, STOML1, SGF29, ZNF688, DEPP1,
ST7-AS1, PTS, TIMM8B, NDUFB2-AS1, GPR135, CTU1, DTX2P1-UPK3BP1-PMS2P11, SNORD18C, ZMYND19, SEMA4A, DDX24, H2AC6, ZNF580, ZNHIT2, INAFM2, SCLY, GPN2, SNORA25, ZNF706, UCK1, SCFD2, MED27, H2AC15, ZNF282, NVL,
EMC7, PTGES2, TREX1, MAVS, IVD, ASF1A, DPM2, ABCA1, DGCR2, RBM23, SNORD55, RBM14-RBM4, TUBA8, DGKZ, SMAD7, USP30-AS1, SENP8, SEMA3F-AS1, POP7, BORCS7, NFX1, LDLR, CLN6, TPRN, CDC26,
GOSR2, STRIP1, GANC, TVP23A, TRAF2, NTMT1, GON7, SLC7A5P2, GABPB1-AS1, ST7L, ZMYND8, JMJD7, DDRGK1, LOC730081, BRD1, MBNL2, PTCH2, PRDX2, FAM110A, ABCB6, RBM15, EDF1, SUN2, VPS33B, BORCS7-ASMT,
ARF6, CDAN1, ADAT3, ZFAT, ADHFE1, SERHL, ABHD15, CHIC2, TRMT13, TAS1R3, DPH1, C9orf43, FBXO10, DNAH17, IRF2BP2, LOC100506014, SNX1, TMEM217, MRPS11, MORC2-AS1, AMZ1, MYLK2, PLD6, TRA2A, CARD9,
CRYBB2P1, LOC730183, CSK, U2AF2, SEC61B, RANBP1, DGCR6L, KDM8, SMARCB1, PIM2, SNORD17, LOC100506499, SEPTIN9, ADIRF, PTPA, ZSCAN29, MCAT, TMEM11, TOR1A, PKM, PES1, TPCN1, EWSR1, MGLL, ATP6V0D1,
GPATCH3, SNHG21, COMT, DNAJC30, KLHL21, PLCB2, FLNB, RPS6KL1, SNAPC4, SNORD24, DHRSX, ATP2B4, TXNIP, OSBPL7, RABL6, WFDC3, TBC1D10A, NDOR1, RPUSD2, SMYD3, TCIRG1, ZNF514, RASD1, COMMD9, HNRNPA1L2,
INIP, RYR3, CCNK, NOL6, ANKRD54, SNORD23, UBOX5, MIR877, UBA3, H2BC4, MZT2A, TZMP1, PSMC1, NELFB, SNORD103A, NEIL1, MIR636, SURF2, ARFGAP2, RAMAC, PIF1, SNORA75, CRCP, MTDH, FEM1B,
EVA1B, SEC16A, FBXW4P1, DESI1, WDR37, CFAP73, NAAA, RAET1G, TSSC4, STK11, TMEM38B, RBKS, DOK3, AGAP5, FLNB-AS1, HIRA, LOC554249, MIR4761, VPS9D1-AS1, PAXX, FIZ1, KLHL22, DHRS2, C1orf50, LRR1,
TMEM91, GPATCH4, WDR25, MED26, ADIRF-AS1, GOLGA6L5P, ARMC6, MBLAC1, TFPT, TMEM250, ST7, SMG7-AS1, ZSWIM3, DNAJC17, SLC39A8, TIGD6, PXMP4, USP20, DNAJC11, P4HTM, MGC15705, RNF185, AARS2, GNB1L, SRP14,
PARVA, ZNG1B, THAP3, TAB1, ZNF619, WARS2, DNAJC25, NRN1L, RANBP3, SLC51A, DOHH, SNORA72, INPP5E, TOP3B, MRPL13, LOC100128361, ZRSR2, ABL1, LOC646626, MAPK1, ZNF92, HMGN2, STX17, LRRN4CL, NMNAT1,
NUDT4, TBC1D13, SELPLG, FKBP15, KBTBD3, GPER1, EPC2, MIR4754, PARG, CENPB, SSR4, SMYD4, BZW2, SAMD9, PISD, SMAD5-AS1, PDZK1, DERL1, RCCD1, TENT5A, C9orf85, FP6628, ALKBH3, CFAP251, CDKAL1,
MEIOB, ITGAL, TBCC, PEX26, ZSCAN16, KRCC1, ALKBH1, AP4B1-AS1, FAN1, LOC654841, PI4KA, CTBP1-AS, UPF1, ZNF324, ZNF398, DERL3, ZNF782, ST7-OT3, TIMM13, POP1, HTATSF1P2, SETD1B, TIMM23B, PRMT2IP, SAFB2,
ATAT1, ALDH3B2, NUDT16L1, ADPGK, ZNF532, SMARCA2, RBM42, NUDT4B, NAPRT, FNDC5, ITPA, HIRIP3, ZBTB43, MRPS34, TELO2, BLOC1S3, LOC652276, DDA1, CEP41, AMPD1, EME2, GCNA, SLC35B3, C22orf39, WDR5,
DRC8, MIR4469, CRSP8P, TEF, ATE1OSP, ZKSCAN4, PRDM10-DT
